PD182816
Homo sapiens, Probes & Drugs

Targets (4):
- CYP11B1 (cytochrome P450 family 11 subfamily B member 1): biochemical pActivity 6.2
- CYP3A4 (cytochrome P450 family 3 subfamily A member 4): biochemical pActivity 5.94
- CYP11B2 (cytochrome P450 family 11 subfamily B member 2): biochemical pActivity 5.95
- CYP17A1 (cytochrome P450 family 17 subfamily A member 1): biochemical pActivity 6.36
